Organism: Escherichia coli K-12
Source: Gene Ontology annotations
Aspect: biological process
Evidence codes: IBA biological aspect of ancestor; IMP mutant phenotype

Genes annotated directly (1):
- mntP (Mn(2(+)) exporter): involved in, IMP PMID:21908668; IBA

GO term: manganese ion export across plasma membrane
The directed movement of manganese ions from inside of a cell, across the plasma membrane and into the extracellular region.
Identifier: GO:0140048
Synonyms: manganese ion export from cell
Parent terms: is a manganese ion transmembrane transport; is a export across plasma membrane
